Organism: Homo sapiens
Source: Probes & Drugs

Targets (22):
- ALDH1A1 (aldehyde dehydrogenase 1 family member A1): biochemical pActivity 4.55
- ALOX12 (arachidonate 12-lipoxygenase, 12S type): biochemical pActivity 6.9
- BLM (BLM RecQ like helicase): biochemical pActivity 5.0
- CAWG_05553: cellular pActivity 5.25
- CBFB (core-binding factor subunit beta): biochemical pActivity 5.2
- FBXO3 (F-box protein 3): biochemical pActivity 5.55
- GAA (alpha glucosidase): biochemical pActivity 4.4
- HPGD (15-hydroxyprostaglandin dehydrogenase): biochemical pActivity 4.85
- KDM4E (lysine demethylase 4E): biochemical pActivity 4.9
- KMT2A (lysine methyltransferase 2A): biochemical pActivity 4.6
- KRAS (KRas proto-oncogene, GTPase): biochemical pActivity 5.64
- L3MBTL1 (L3MBTL histone methyl-lysine binding protein 1): biochemical pActivity 4.5
- MAPK1 (mitogen-activated protein kinase 1): biochemical pActivity 4.5
- MAPT (microtubule associated protein tau): biochemical pActivity 4.85
- MCL1 (MCL1 apoptosis regulator, BCL2 family member): biochemical pActivity 5.57
- MEN1 (menin 1): biochemical pActivity 4.6
- MPI (mannose phosphate isomerase): biochemical pActivity 4.81
- POLB (DNA polymerase beta): biochemical pActivity 5.5
- PTPN11 (protein tyrosine phosphatase non-receptor type 11): biochemical pActivity 5.55
- RECQL (RecQ like helicase): biochemical pActivity 4.6
- RUNX1 (RUNX family transcription factor 1): biochemical pActivity 5.2
- USP2 (ubiquitin specific peptidase 2): biochemical pActivity 4.7

Compound: PD086036
